Localized epidermolytic hyperkeratosis
Homo sapiens, Human Phenotype Ontology gene annotations

Identifier: HP:0007559
Synonyms: Localised epidermolytic hyperkeratosis
Parent terms: is a Ichthyosis

Genes with this phenotype in their diseases (2):
- KRT9 (keratin 9): epidermolytic palmoplantar keratoderma, 1 (OMIM:144200)
- TGM1 (transglutaminase 1): Acral self-healing collodion baby (ORPHA:281127, very frequent)
